Organism: Mus musculus
Source: Gene Ontology annotations
Aspect: biological process
Evidence codes: IEA electronic annotation

Genes annotated directly (2):
- Idi1 (isopentenyl-diphosphate delta isomerase): involved in, IEA
- Idi2 (isopentenyl-diphosphate delta isomerase 2): involved in, IEA

GO term: dimethylallyl diphosphate biosynthetic process
The chemical reactions and pathways resulting in the formation of dimethylallyl diphosphate.
Identifier: GO:0050992
Synonyms: dimethylallyl diphosphate anabolism; dimethylallyl diphosphate biosynthesis; dimethylallyl diphosphate formation; dimethylallyl diphosphate synthesis; dimethylallyl pyrophosphate biosynthesis; dimethylallyl pyrophosphate biosynthetic process
Parent terms: is a phospholipid biosynthetic process; is a dimethylallyl diphosphate metabolic process
